Organism: Rattus norvegicus
Source: Gene Ontology annotations
Aspect: biological process
Evidence codes: IEP expression pattern; ISO sequence orthology

Genes annotated directly (2):
- Ccl21 (C-C motif chemokine ligand 21): involved in, ISO
- Cd34 (CD34 molecule): involved in, IEP (occurs in glomerular capillary endothelial cell) PMID:18319274

GO term: mesangial cell-matrix adhesion
The binding of a mesangial cell to the extracellular matrix via adhesion molecules. A mesangial cell is a cell that encapsulates the capillaries and venules in the kidney.
Identifier: GO:0035759
Parent terms: is a cell-matrix adhesion
